# PLSCR1 (phospholipid scramblase 1)

Organism: Homo sapiens
Source: ChEA3 tissue library, hematopoietic
Content: genes co-expressed with the factor in samples of this tissue

Co-expressed genes (300):
OAS1 MX1 MNDA RP11-193I22.2 CDA RP11-479A21.1 FPR2 S100A11 CHIAP3 RPS27P27 FPR1 MLKL S100A8 IGSF6 C3AR1 IFITM2 FCER1G APOBEC3A KRT18P1 RP11-643A5.1 AC062016.3 NLRC4 TINAG RPS26P24 MSRB1
MCEMP1 C1DP4 SERPINA6 RP1-20N2.7 OASL SULT1C2P2 KLF17P2 AGTRAP GAPDHP45 RPSAP65 OR10A3 RP11-510I21.1 PILRA CIB4 GCA E2F6P3 NCF2 ARPC5 GPR84 P2RY13 OR2AQ1P BLOC1S1 SIRPB1 RP11-142I2.1 HSPE1P9
CD14 ISG15 IFIT3 LILRA3 PGAM4P2 HP RAB31 UBE2L6 OR52K3P IFITM3 SIGLEC9 NDUFB3 FDPSP7 OR4K11P PADI4 NAGK ORM1 TNFAIP6 TLR8 RP11-100N3.2 DIRAS3 IFI30 ALOX5AP MTND2P11 AC114737.3
CARD16 PWWP2A SERPINA1 RP13-36G14.3 FCN1 CYBB SIGLEC14 GOLGA8K HLA-DMB ANXA3 CKLF LA16C-60G3.5 CTC-523E23.9 ABHD16A TNFSF10 B2M OTUB1 ELOVL3 CAMP DRC1 AIFM1P1 IFIT1 GBP1 TFF3 IFI44L
CLEC4D RPL7P60 CD101 GMPPB SYNM RSAD2 S100P OR10G9 HINT1 TALDO1 ANKRD34B FYB1 TXN SIRPD NCAPGP2 HCK RP11-38O23.7 PLBD1 RP11-572C15.3 CXCR1 TRAPPC1 NPC2 RP1-19N1.1 RP11-155N3.4 GU182351.11
GLIPR2 PHEX TRAV38-2DV8 GU182357.6 NMI ZNF783 CCNB2P1 OAS3 LAP3 NINJ1 QPCT KIR2DP1 BATF2 CCR1 PARP14 AQP9 DEFA8P DTX3L NANOGP5 OAS2 IFI27 IFI35 CBX3P3 COX4I1 DEFA3
MRPL55 TMSB4X FDPSP2 CMTM2 CD68 PGLYRP1 SLPI FCGR1BP CPVL CLEC6A ATP6V0B H3P36 ZMAT5 CD86 ADPRS S100A12 LIPM CTSS ACVR2A TYROBP SIGLEC7 TUBA4A GNG10 C6orf62 CYB5R1
CLEC4A CEACAM3 FTL RP11-158M2.6 MTND5P32 GKAP1 IFI6 ADGRE3 SQOR ORM2 C5AR1 CXCR2 MYL12A ZCCHC2 TPMTP1 OR7E1P CLN8 VNN2 RASSF2 CRISP3 CDK18 PADI2 BMX RP11-209D20.2 BST1
CNTNAP3P1 OSTF1 SAMD9L H3P6 PRR13 ADAMDEC1 RP1-261G23.4 RP11-60E8.2 SPATA20P1 GMFG ENTPD1 PI3 IFIT2 ZNF98 CAP1 BLVRA COQ4 RP4-576H24.2 CEACAM8 CDC42 NMRK1 CHCHD1 KRT8P22 CLEC4E BST2
NLRP12 S100A6 POP4 CD300LB GIMAP4 GPS2 NCKAP5L UQCR10 EXOSC3P2 AC023908.1 FGL2 GLRX SAMSN1 GYG1 LTF CEACAM6 RPS26P55 IGKV2D-14 C1QTNF8 BCL2A1 CTB-70D19.1 WARS1 VN1R93P SIGLEC5 EIF4HP1
RP11-50O21.1 GSTO1 CHURC1 CXCL16 TRGV10 RP4-730K3.3 DEFA1B RHOG ZNF92P2 ATP6V1F DEFT1P GTF2IP6 IFITM1 KIR2DL5A AIF1 AC087499.5 STAT1 KCNK4 RIIAD1 TMLHE LCN2 SETP21 MEGF9 RPL21P13 RP11-288K12.1
AC008984.7 IFT27 SRP68P3 ACTBP8 CLEC12A CHMP3 RP11-51C14.1 EIF5AP2 RP13-213K19.1 RTP4 DAZAP2 MTF1 CRISP2 LRRC4 OTP RNASEK IRF9 SLCO4C1 TMEM176B FOLR3 FTH1P9 NCF4 IGHV1-45 DARS2 C1orf162
